# TG

Organism: Homo sapiens
Source: miEAA, miRTarBase mature

microRNAs (23):
- hsa-let-7f-5p
- hsa-miR-1247-3p
- hsa-miR-1827
- hsa-miR-185-5p
- hsa-miR-1910-3p
- hsa-miR-2467-3p
- hsa-miR-3156-5p
- hsa-miR-3611
- hsa-miR-3612
- hsa-miR-383-3p
- hsa-miR-4257
- hsa-miR-4652-3p
- hsa-miR-4710
- hsa-miR-4743-3p
- hsa-miR-550b-2-5p
- hsa-miR-5702
- hsa-miR-650
- hsa-miR-6511a-5p
- hsa-miR-6844
- hsa-miR-7161-3p
- hsa-miR-758-3p
- hsa-miR-7855-5p
- hsa-miR-937-5p
